GO term: protein insertion into ER membrane by stop-transfer membrane-anchor sequence
Species: Homo sapiens
Database: Gene Ontology annotations
Description: A process of protein insertion into the endoplasmic reticulum (ER) membrane in which stop-transfer membrane-anchor sequences become an ER membrane spanning helix.
Identifier: GO:0045050
Synonyms: protein insertion into endoplasmic reticulum membrane by stop-transfer membrane-anchor sequence; protein insertion into ER membrane, stop-transfer membrane-anchor sequence mediated; protein-endoplasmic reticulum insertion by stop-transfer membrane-anchor sequence; protein-ER insertion by stop-transfer membrane-anchor sequence; stop-transfer membrane-anchor sequence mediated protein insertion into ER membrane
Parent terms: is a protein insertion into ER membrane
Aspect: biological process
Evidence codes: IBA biological aspect of ancestor; IDA direct assay; IMP mutant phenotype

Genes annotated directly (11):
- EMC4 (ER membrane protein complex subunit 4): involved in, IDA PMID:29242231; IMP PMID:29809151; IMP PMID:30415835
- EMC1 (ER membrane protein complex subunit 1): involved in, IDA PMID:29242231; IMP PMID:29809151; IMP PMID:30415835; IBA
- EMC3 (ER membrane protein complex subunit 3): involved in, IDA PMID:29242231; IMP PMID:29809151; IMP PMID:30415835
- EMC7 (ER membrane protein complex subunit 7): involved in, IDA PMID:29242231; IMP PMID:29809151; IMP PMID:30415835
- EMC9 (ER membrane protein complex subunit 9): involved in, IDA PMID:29242231; IMP PMID:29809151; IMP PMID:30415835; IBA
- MMGT1 (membrane magnesium transporter 1): involved in, IDA PMID:29242231; IMP PMID:29809151; IMP PMID:30415835
- EMC2 (ER membrane protein complex subunit 2): involved in, IDA PMID:29242231; IMP PMID:29809151; IMP PMID:30415835; IDA PMID:33964204
- EMC10 (ER membrane protein complex subunit 10): involved in, IDA PMID:29242231; IMP PMID:29809151; IMP PMID:30415835; IBA
- WNK1 (WNK lysine deficient protein kinase 1): involved in, IDA PMID:33964204
- EMC6 (ER membrane protein complex subunit 6): involved in, IDA PMID:29242231; IMP PMID:29809151; IMP PMID:30415835
- EMC8 (ER membrane protein complex subunit 8): involved in, IDA PMID:29242231; IMP PMID:29809151; IMP PMID:30415835; IBA

Complexes and other annotated entities (2):
- Endoplasmic reticulum membrane complex, EMC8 variant: involved in, IDA PMID:29242231
- Endoplasmic reticulum membrane complex, EMC9 variant: involved in, IDA PMID:29242231
